# MYOD1 (myogenic differentiation 1) (part 3 of 4)

Organism: Homo sapiens
Source: TFLink, small- and large-scale evidence

Targets, continued:
CCDC77, SYNJ2BP, CFAP20, CCDC59, RUSC2, PSD3, FANCI, ZC3H7B, PAPSS1, MRPL12, IL17RC, DCTN6, POGLUT1, CHN1, CAGE1, CRYBG1, TEX30, C1QTNF6, BTBD18, TENT5A, ATP5PF, ST13, CAND2, CRTC3, TRIM68,
PYROXD1, ARNT2, YWHAQ, APBA3, IPO8, CPPED1, GDF15, ATP5MF-PTCD1, SPINDOC, TXLNB, ICAM1, UBE2Z, JSRP1, RIF1, NDUFB10, ALKBH2, ZBTB11, VARS1, KY, SRPK2, OSGIN2, EZR, SASS6, TAB2, OSBPL5,
UBXN6, ARMH3, RBCK1, ME2, ARMCX4, PI4K2B, SYP, PIGW, EPHA7, CFDP1, DLX2, NUP54, MVK, PTS, AP1G1, CLN3, RUBCNL, IFT52, MEF2C, PJVK, SLC45A2, LBX2, THEM6, CAPN5, SHF,
C9orf40, GCH1, SCUBE2, PPP1R16B, PCF11, HIF1AN, CAVIN1, NOTUM, NAV1, C10orf71, MEGF8, PBRM1, ARHGEF33, PURG, MYO1C, SAR1B, BMP7, SULF1, PSAT1, POLE3, EFEMP2, KLLN, ITSN2, DLL4, PRR13,
PARP16, RPUSD4, WIPF2, EDN2, SPATA13, KCND3, SLC9A3, CRADD, PCNX1, ETF1, SIX5, UPK3B, SDHAF1, WWP2, TCP1, SLAIN2, EMC3, SCRN1, ENPP2, IDS, RPRM, DNAH5, MAFK, PRRG2, SPAG17,
SVEP1, IQSEC3, PUDP, THRAP3, TSPAN10, SLC25A1, PDK3, MITD1, TNFSF13B, CFAP97D2, PRKG2, WDFY3, MAP3K21, ZNF814, IRX5, COX18, F13A1, SRC, TRGV4, ZBTB47, HMMR, TBC1D9, LRRC59, MFAP4, C8orf88,
CSF1, ITPKB, SMPD1, NSL1, TNFRSF11A, NCBP3, ARHGEF3, NTN3, LSM8, L3MBTL4, UNC50, QTRT1, SNRPE, MTIF3, ROR2, H2AZ1, MC2R, KDM2B, TRERF1, DIRAS1, METTL24, RUFY3, MERTK, LARGE1, IQGAP3,
UBE2M, HSBP1L1, CTNND1, WDPCP, RGS3, CASZ1, NDUFS1, ADAM17, SPMIP8, SOWAHA, BECN2, LSM3, MFN2, PTGES2, INMT, PSMB7, DRC10, DIPK1A, TMEM263, CCDC9, NIM1K, FYRD1, LSM6, SLC4A8, CFAP95,
LAT, MTHFR, MICAL3, BTBD10, CREBBP, EFNA1, PIKFYVE, TIMM10B, NT5C2, FOXQ1, SLURP1, PRPF18, GTF2A1L, SLC46A1, GNPTG, HYAL2, DGKB, ABLIM3, HEPHL1, ABRA, MYO9B, ERCC4, ZNF641, KRTAP9-4, TOP2B,
MLNR, MAN1C1, HCRTR1, BLACE, SH3BGR, SPHK1, LY6E, KIF14, VIM, HILPDA, AKAIN1, WAC, NUDT7, MYD88, TTC9, ENSA, VXN, ZNF91, CTSB, POU2AF1, DHX36, ASB16, CEP295NL, HTD2, E2F5,
HCN2, TACC3, BTN2A1, HIC1, MXD3, TLR9, PDK1, EIPR1, TNPO3, TAFA2, FAM53A, OLFML2A, TMEM248, AK4, SACK1H, SBK1, RDH11, UST, TMEM165, ADAMTS3, WDR46, EOMES, SNRPD1, TOPBP1, PBX3,
SERTAD3, FOXN3, INHBB, ATXN10, CTDSPL2, SMPD3, B3GALT4, MT1A, SLC43A3, KRT78, SYNCRIP, CUZD1, GRIN2D, CP, ZNF644, VASH2, FNIP2, SHANK1, GPR153, STK26, TCF3, LRRC3C, PIANP, MMP26, C14orf132,
FAM227B, RRAGC, MANBA, DYM, SIRPA, AK9, IGLJ5, TMEM80, GID4, DENND2B, PNMA2, ADO, UBQLN4, PSMC2, PITPNC1, TIGD2, TTC12, NAA20, ST8SIA6, PPP1R14B, RHPN1, HPS1, FERMT3, TOMM34, CAPZA1,
CLEC14A, ESRRB, THSD1, ACVRL1, ZNF791, TOR3A, DPM2, ATP11B, CCDC169, PDZRN3, SNAPC5, GNPAT, MRLN, CCDC97, ANO4, NTAN1, FANCM, FOXO1, CHRNB2, SLC26A1, CDNF, TMC7, PRPF3, ACSF2, HFM1,
SLC25A43, CACNG8, PAN3, ANLN, PTAR1, FBXO22, EIF3I, TAMM41, CD9, ADISSP, GLIPR2, AMDHD1, VPS29, NUDT19, FAM120AOS, ANKRD1, SAXO1, HSPB7, STAM, HCN3, DNAI7, GTF3C2, ARID5B, MSLN, CLPX,
DDX42, JPT1, PCSK5, PHYH, SRRM1, KCP, HCCS, NCALD, RCHY1, TMEM91, LAMP1, TIA1, KIF3A, EVA1A, PRKD3, KCTD2, ARFGAP3, PPP1R3B, OCIAD2, SEMA4B, LPP, ELAC2, NME3, ADAMTS20, FCAMR,
TWF2, RNF214, SEPTIN2, ADPGK, RIN3, NRN1, EFNA5, SYT8, KHSRP, MICU3, MRPL3, C1orf50, ZNF335, ADGRG6, FBXL12, CCNY, SEMA6D, MRPS11, GSTCD, NAALADL1, GAS2L1, CWC27, CACNB3, MYBPHL, SLC38A3,
TM9SF1, USO1, PDE6G, USP39, TCEAL7, GMDS, RHEBL1, VSIR, ENTPD6, MUC4, QTGAL, ZNF836, IRF7, NOL7, ZFYVE27, NPC2, RANBP1, HOXB6, SREK1IP1, FSCN1, MFSD2B, CSDE1, GNA11, PHPT1, SHC3,
CSPG5, UBE4A, GMPPA, PRXL2B, WDR70, BIRC2, ARC, ADGRB2, DHRS4, GPR158, DHX58, SBNO2, HM13, GAL3ST2, TXLNA, JRK, GJB2, SIK2, ZNF41, TRMT2B, PRMT1, TBC1D22B, MAML3, FEM1C, SETD2,
SMIM43, WBP2, ZNF233, ATXN7L3B, LCN2, FOSL2, CEP57, YARS1, ROMO1, ZNF114, ONECUT1, B3GALT6, NOL3, TBX10, MEF2D, ZSWIM9, ZSCAN25, ARID3B, ADPRHL1, CFAP58, CTDSPL, QDPR, GMIP, AURKA, C5orf22,
CTPS2, TREM2, FTCDNL1, RNASEH2B, MUS81, PCBD2, MFSD1, SLC5A2, GRM4, NKAIN1, SDHA, ABHD18, ANXA6, STMP1, SNN, SLC36A4, EZH2, IGSF3, RPS19BP1, TEX36, IQGAP2, SEC14L5, PFN1, MAGOH, ZNF564,
LRP12, PCDHGA1, GABBR1, BCKDHB, TPRN, TMEM209, GPR119, FOXK2, KANSL3, UROC1, SLC39A1, EFHD1, NTNG2, SPIRE2, MAT2B, GOLGA8B, RTN4, C6orf89, HDGFL2, SOD2, RBP7, ZBTB14, HMGCS2, H1-8, RAG1,
CERS6, CDK8, GMCL1, HSPA9, ECHS1, GRAMD2B, PLD3, GRID1, SLC22A17, RBL2, AKIP1, SLC6A13, GATD1, TRAPPC8, BSCL2, CCL19, CALN1, CUL5, MSRB1, ZNF219, MRPS10, POMGNT2, POLR2M, RASSF5, AP4B1,
LRATD1, INVS, DMAC2L, AGT, RAD50, ZSWIM8, FIBP, FANCG, SSNA1, RAB40C, TFRC, NAXD, SNAPC3, LRRC4, MAPK3, MLLT3, PDGFD, ANGPT4, ORC5, AHDC1, ANXA2, PIK3R4, PTPRU, CAMK1D, RPL31,
TRAPPC4, UQCRC1, MRPL54, LSM4, CRIPT, SFXN3, TJAP1, RCOR1, ALS2CL, MZF1, ATP6V0A2, EEF1B2, FBXO25, MMS22L, TRAJ46, SELENOT, TM2D2, PLAU, RELL2, ZNF559, ELAVL3, ZNF84, RNF183, FGL2, LSMEM1,
DBNL, IL4I1, ERBIN, TDRD12, ITM2B, LLGL1, PADI1, RPS6, RC3H2, DCTN3, TUBA1B, SFMBT1, ABCA7, RPS26, BAZ2A, JPH3, SPATA2, GARIN2, CSRP2, DCLRE1A, SLC1A1, TPCN1, S1PR4, PDZK1IP1, LRFN3,
SF3B2, NKAIN4, MEF2B, WDR47, DCP1B, XPOT, GLMN, JDP2, GBP5, LANCL1, IFNAR1, TLN1, NOM1, URB1, RBM14, ASXL2, CIMAP2, MYEF2, LRRC45, DNAL4, NGDN, ARHGAP15, FOLR1, FAM177A1, ARHGEF10L,
STRC, FZD2, RUFY2, SNPH, USP51, RSPH6A, GRIFIN, DHRS1, TBC1D22A, MICOS10-NBL1, PABPN1, MALL, RBP3, LARP1B, STARD7, USP38, THEMIS2, HSP90AA1, WDR76, DRD2, SYN3, CIMIP2A, RBSN, KCTD6, MOSPD2,
WDR36, C9orf43, APOOL, IRF1, RINT1, CLGN, NFYA, DOLK, SLC25A38, TRMT61A, HMOX1, ATP2B2, USP5, ZNF665, MX1, ACYP2, PAIP2B, ZC3H18, MARK1, COL2A1, NSUN2, POMGNT1, GMEB2, ZNF670-ZNF695, PTCD3,
ATP8A2, ADAMTS1, SMIM32, BPI, ST6GALNAC5, RTEL1-TNFRSF6B, NDUFB6, LRRC41, CSNK2B, EOGT, CCSER2, BOC, PCDHGA11, SLC8A1, BTD, TP53TG5, SLC35E1, MIGA2, ZNF408, CCDC43, RBM27, ANK2, SEC22A, S100A14, MTOR,
GCC2, PCED1A, ZNF483, PREX2, MRPL16, ZNF524, PGM3, PURA, YBX2, CC2D1B, B3GALNT2, LZTS3, UBA52, DNPEP, TMCC2, ELK3, RGCC, VLDLR, GNA13, AIDA, DLD, PCBP1, ZNF286B, NCBP2, INO80E,
RELT, SGO1, OTOP2, GALNT14, MTUS1, BSDC1, ADAMTSL1, TIGIT, ZBTB37, IGFBP3, CARS1, XXYLT1, NR2E3, PRR7, C1orf54, HTRA2, ZSWIM5, SURF4, WNT5A, TPP2, FOXI3, ATXN2, HABP4, TRIP4, PRSS23,
ARL1, ENTPD3, CARMIL1, AKAP17A, SAXO5, EN1, GAP43, GOPC, GINS1, MPP3, BDKRB2, GGN, PLEKHG4B, LEF1, SMKR1, GXYLT2, MAP1LC3A, AP5S1, AP5M1, TMEM17, HSF1, SYNGR4, CDC42SE2, MEIS1, H1-5,
NAA80, MCFD2, AKAP3, FIGN, CDC42, SAFB, TRAM1L1, THEM4, UPK3BL1, KISS1, LIG3, GEMIN5, PPTC7, PRR5-ARHGAP8, SYVN1, GALNT2, TNK1, NRDC, NCK2, SLC26A5, CIROP, RTF1, SNW1, INPP5J, TYRO3,
SET, USP28, PSRC1, HSPE1, CNNM4, CPAP, SERHL2, EPB41L3, MARVELD3, GFI1, CHIA, ZNF280D, ACAA2, CGREF1, PFKFB3, PSMA2, STRBP, RBM26, GOSR2, FAM53B, FOXO4, TMEM95, BHMT2, RADIL, NME2,
CCDC154, TENT4A, TTC23L, HNF1A, TCFL5, MARK4, TBC1D2B, CTDP1, THBS2, SRSF9, CGB7, COL14A1, STIL, ADAMTS10, DNAJA1, MINPP1, RNF6, TUSC2, NRAS, SSH3, ZNF451, CARMIL2, LGALS8, MRPL21, CERS5,
DNMBP, PSMB8, MALT1, LMX1B, EIF4G2, SLC11A1, PDGFA, FCGR2A, ZNF253, CEPT1, G0S2, ABCA5, DIDO1, ZNF829, HOXC9, THNSL1, ULBP1, HECTD3, RAD51D, ELMOD3, TMEM238, ZNF582, RGS2, ZNF568, WRNIP1,
THAP2, TMEM259, CPNE3, SANBR, RPL21, DCAF6, CEP85L, SF3B5, FBXL14, MICU1, XKR8, MAPKAPK2, MED26, BHLHE41, AQP3, COA3, ACD, MDH1, ESF1, SLC25A37, NXT2, CTSZ, PLAT, SRBD1, NPLOC4,
ZNF92, TOP3A, PPCDC, NCAPG, GNG2, FTH1, DDX6, EID3, ZNF697, CTDSP1, VBP1, SIM2, NUMBL, POP5, HOXC6, EPN3, TANGO2, NPHP3, LIMK1, GPR151, GDF6, EIF3M, PARD3, ZFX, PRMT3,
CDC20, PYGM, RPL11, NIBAN2, SLC25A35, CACNG2, SLC38A8, LIMCH1, COL19A1, FAM91A1, FAF2, SH3BP4, USP36, DEPDC1B, CIP2A, THRB, HAGH, BCKDK, RALGAPA1, SECTM1, ITK, WDR59, RABGEF1, HNRNPD, LIMS1,
MNX1, MFSD12, S1PR2, OR7A17, TACC2, NCBP2AS2, ZC3H3, ENOX1, RAVER1, SNX11, LRRC3B, ZNF646, FHAD1, AKAP12, AVPR2, TMEM127, PRR18, STAU2, ABITRAM, OSBP, ECE1, HOXA13, RPL37A, PDE1B, UQCC1,
EPS8, MMP17, MYZAP, ASNS, HACL2, KALRN, SESN3, CLCN5, SMDT1, DZANK1, CRACR2B, SENP3, CNPY2, ZFAND2B, TBC1D23, EMC8, TLCD4-RWDD3, ZCCHC17, LYST, PRPSAP1, SNF8, WDR11, COPRS, FRS2, SLC2A13,
DAD1, TEX35, TTC4, SNX4, MEAF6, FLNB, C6orf47, CDCA7L, PDS5A, EBF3, TAOK1, KLK10, CDK5RAP1, GAPVD1, PNP, APOO, PRR5L, WDR5, CYGB, SLC2A2, FBXO40, IFT54, CHMP5, GNPDA2, C18orf21,
METTL18, SLC17A3, IDH2, MACROD2, PHRF1, UROS, TPT1, BMERB1, C1orf52, MAGEE1, COL4A1, TIMM17A, NEURL2, GSK3B, STYXL2, AXDND1, PDAP1, AFF4, PPP1R35, SPAG16, TIGD7, CDC42EP5, SLK, LYAR, VPS37A,
SPRED1, FAM81B, GPR55, IKBIP, EXOSC3, CFAP96, HEATR3, FRRS1, NEK5, DOK7, AP2A2, ALDH1B1, COL6A1, LOXL4, FNBP1, SATL1, RIN1, CNTLN, SLC68A1, FBN1, PEAK1, KRT8, TBXA2R, ABCD3, TEDC1,
VILL, DCP1A, FAM110A, PTPN18, ZC3H15, FMO1, GRHPR, CHD8, VPS13C, MOV10L1, UBXN7, ARRDC3, TK2, POLR3G, PLD6, SNX12, ZNF213, ZNF146, CYSTM1, FREY1, CYB561A3, TFAM, NICN1, CDHR1, ULK3,
DRAXIN, RPL32, PDCD5, PXK, ZNF20, NDNF, FA2H, RPUSD3, CHST10, TEC, SMARCD1, SRP19, ZMYND11, GAL3ST4, NAA35, EFCAB12, ETV5, ZNF737, H2BC1, STON2, CRBN, STRIP1, CORO6, NDUFC2-KCTD14, C11orf21,
DDX39B, MPDZ, WDR20, RSPRY1, VEZF1, EPN2, MPHOSPH9, VMA21, KRABD2, HEMK1, EDA, RASSF8, RPA2, CUEDC2, FBXO48, SPATS2L, PSMD2, TLCD3A, EXOSC8, SEMA3G, EPAS1, ZNF507, SOCS3, SHISA2, BNIP3L,
UBE4B, DCTPP1, ATG2B, MCHR1, SMARCAD1, NKX2-5, YJU2, EFR3A, FTL, ZSCAN10, DNAH17, FBXL17, AMZ1, PLXNA3, TENM3, UBR1, MED13L, TPM1, NTRK2, ADAT1, TRIB1, POPDC3, RBM33, ADAM8, WFDC2,
ADGRL2, TMEM216, RFX1, TGFBR3, SH2D3A, DNAAF19, SLC67A1, NUP43, ZNF664, ADCYAP1, FITM1, ANKRD50, CD84, DUSP15, ZBTB18, POP7, U2SURP, TNFRSF10B, NDST1, COL18A1, DNAJC25, ANKFY1, PIN1, C16orf89, EYA3,
DRC1, SCN4A, SPACDR, DUT, CD34, MAP4, WDR31, TYW3, PRKAR2B, SLC5A10, PHF2, TMEM92, LRRC15, CFHR3, APEX2, C1QTNF8, MAML2, PSMD7, AKR1A1, PLCD4, MROH1, ACADVL, SLC45A4, SHKBP1, IGLV3-22,
CD19, RIPK2, IFT25, MRPS15, RIOX2, HDAC1, NR3C2, DNAH14, LAMA4, KLRK1, NAGPA, MON1B, CHP1, STING1, CCNE1, PIK3C3, TMEM44, SLC25A26, NPM2, DRAM1, PDE5A, FAM3A, MRPL18, IQCK, INPP4B,
RSF1, SUV39H2, CAMTA1, RNMT, CKLF, DNMT3A, KLHDC9, ALLC, ICAM5, DR1, SLC38A5, PRKCSH, OGFOD2, ENPP6, APBB1, SPSB4, PVRIG, ASRGL1, TSGA10, PSMD12, DRGX, ASCC3, MIF, FABP3, CBFA2T2,
TKT, SPDYA, CDKN2AIP, STX17, BCAS2, ITGB1BP1, CCT2, TSPAN33, ATP5IF1, SLFNL1, LMO1, SULF2, NGFR, DDX49, IRF9, CCDC124, SERINC4, SYDE2, PPP1R12B, CLPSL2, SIGLEC1, LAMTOR2, GFOD1, MAP7D2, ZNF844,
POLR1B, SPOCK2, POLR2L, POLR2K, ARL16, HSF4, INHA, TELO2, GLI1, EPS8L2, SUMO3, ACCSL, MEGF11, TMEM130, OXLD1, GUCY1A1, NUDT3, GLIPR1L2, SLC6A1, CTSW, MRPL48, IL27RA, EIF2S1, CHRDL2, STPG1,
UCHL5, ZFHX2, NFKBID, SAYSD1, LPAR3, ATP2B3, GLYATL1, RPAP2, CD109, SIRAL2, PLA2G12A, RAB27A, CDH26, HOMEZ, DSG2, ZNF79, CAMK1, NCAPG2, MRPL30, SCNM1, GANC, ATF7IP2, LRP5L, IL12B, BCCIP,
CHMP4A, TNFRSF10C, DMAC2, EXO5, ALOXE3, NAB2, TMC4, KCNS3, ZNF75A, RPL7L1, CA7, NCAPH2, TMEM50A, PTPRA, ATF5, XKR9, RPS6KB2, CASTOR3P, PBK, VCPKMT, RRAGB, C2orf15, TRAPPC14, GNG14, UBA2,
LPIN3, BLTP3B, ECH1, CFAP73, ALG12, ANKRD28, ALDOC, RPL23, ZNF292, TRIO, KSR2, MAN2A2, TRPV3, AGPAT2, LDLRAP1, KDM1B, RAC2, AP1B1, GOLT1A, TRIM44, DUSP1, FAM13C, ESCO1, PAH, COL1A1,
R3HDM2, ZNF321P, CRLF3, AQP5, ST3GAL6, TRIT1, MYL11, ICA1L, KDM4C, METTL25, TRIM67, ANKRD40, RAB8B, ECSCR, GABRE, YIPF7, FAM25C, UBE2U, PHLDA3, CYP39A1, EVI5, HBS1L, MTCP1, RYR3, PINK1,
MEX3A, IGLJ2, ATP5MC3, TMIGD3, DHRS7, TEDC2, KCNJ5-AS1, SH3GL3, CDK3, CRACD, LDHAL6B, SLC35F6, NMB, TMEM250, ATP4A, MRTO4, SPG7, SEL1L3, MASP2, RPL4, ZNF594, TNNC1, BAZ2B, MAP3K7, PCYOX1,
HSD17B10, TMEM51, RAB11B, KCNAB2, STXBP1, RPL23A, ANKRD12, SGO2, ESYT2, STIP1, R3HDML, MRPL19, CNPPD1, OAZ2, ZFHX3, CFTR, WNT9A, MED17, LCA5, HES6, PCDH7, CD163L1, FHIP1B, DKK3, KLHL8,
MT-ND4, ATN1, HERPUD2, PPP4R3B, BCOR, FOXN2, BOD1, SLC4A10, SMARCA2, UTP23, PPFIA4, GGT1, GPD1, SELENOS, ENAH, PHYKPL, ISCU, KXD1, GFOD2, CYTH4, RABL2A, ADAM29, KPNA1, PAXIP1, FOXL1,
RPTOR, LTB4R, LDHA, SFSWAP, HDHD3, CLK1, NOL4, PTPRM, RPL7, PDE11A, ADARB1, ZDHHC9, NSD1, ZNF318, PEX1, RRM1, DDO, AFG1L, ZNF304, H2BC21, BTBD19, PPP5D1P, TMEM255B, HLA-DQB2, LMAN2,
ARMH4, HPS5, WWC3, PPDPF, ROR1, KNCN, SOCS4, RPL22L1, ZNF692, NHP2, MPG, INHBA, PHACTR3, CDKN2A, DPCD, FBRS, PITPNA, DOCK6, DHRS7B, FHIT, ABRAXAS2, PPID, RETNLB, CLDN14, ZNF284,
PSMG3, F3, ARHGEF37, PALMD, CLDN9, CREB1, DISP2, CCNB2, FOXO6, CD300C, MT1X, EIF2S2, TUB, UBE2V1, ABCC3, ZNF362, DNAAF8, ARIH1, PLAC9, ZNF556, EIF5A, CECR2, ARF6, LOX, ADGRB3,
IPO13, CPNE7, FBXL7, PUS7L, BAK1, UCKL1, CABLES2, RBFA, CLK2, MPIG6B, ISL1, DAGLB, COX5A, ACTB, PECR, KLHDC10, CUTC, ZNF500, GSE1, DERL1, NRG4, HOOK2, GOLT1B, MYRF, ZNF35,
ZDHHC7, SEC63, C4orf36, CDC37L1, TRIP11, FAM171B, AFAP1L1, ARHGEF1, NAT10, VIPAS39, GARNL3, MAEA, RAB2B, CD274, CD22, CPSF3, TSPAN17, USP44, HRCT1, ERG28, MRPL14, SDE2, SLC25A51, WDR26, PPM1B,
MYO9A, NPHP4, MTARC2, IMPDH1, PPP3CA, ZDHHC4, HSDL1, MAP3K4, CIART, DFFA, DNAJA2, SLC38A7, WDR54, ADGRL4, RNF103, SECISBP2L, SFXN5, RNF157, CPA4, RRAD, CAND1, C22orf39, FAS, ATPAF1, MBOAT1,
C12orf57, SLC7A2, BCLAF1, PREX1, CPT1A, UCK1, LIG1, SEC23A, ODC1, RASL11B, THOC3, LAPTM5, DLGAP3, MAB21L4, FASTKD4, LEO1, MRRF, GTF2H4, CHCHD4, CYP2J2, CASC3, MORN2, SLC35C1, PLPPR5, TGFBR1,
ZNF138, KNSTRN, TRPC4, KLHDC3, CTSD, IRF5, UBE2O, AKT2, CHRM1, TBC1D24, FAM227A, SIMC1, COMMD6, LRR1, TSHZ2, GSPT1, C2CD3, ZNF324, GOLPH3L, CIBAR1, CCDC102B, EIF2AK2, NANP, PITPNM1, GPR20,
RANGRF, CCDC68, ZNF704, MGST2, IDNK, ANKRD20A1, PRCP, GPN3, TNFAIP2, CDC42EP1, L1CAM, ADI1, PGAP4, CEP76, FAM53C, ABTB1, EXTL3, FNBP1L, PAK6, GART, NDUFAF2, ABCC5, B3GNT8, HAUS1, SMAD7,
C5orf24, ALK, ALDH3A2, KDM8, VPS33A, SPART, CCRL2, ITGA1, STXBP3, WDR53, IGLV7-46, FCHO1, PDIA2, RAD9B, FOXS1, CTNNB1, MAT1A, AKAP10, NRXN2, ATG16L2, SPAG8, OIP5, AP1G2, PCSK6, UBE2V2,
CDC123, COMT, BCAN, RFNG, AGPS, SLC67A2, ASCC2, EVA1C, TPGS1, GPT2, PLEKHG7, IRAK2, PRRT1B, WSCD2, ARFGEF1, TRAP1, LZTFL1, RPS27, AMOTL1, PTER, TOMM5, COQ8A, TFAP2A, UQCR10, HSPB3,
SLC25A45, ARMC9, KCNJ5, FANK1, BAIAP2L2, SPRY2, ANGPTL1, RAB39A, SRRT, NPTX1, WNK4, GYS1, PPP2R5D, FOXF1, RARS2, ACOX2, TEAD2, EGR4, NOC2L, DHRS11, CHRD, DIAPH3, DONSON, POLR3B, CDH17,
PDE1C, SGCD, CNIH3, RPL3L, SEC11A, GSG1L, C5orf47, PURB, NACC1, DYDC1, PPM1G, CDKL1, KPNA6, IL5, MSL2, MYBPC2, CHCHD1, XPA, C5orf52, CUL4B, PIGS, DUS1L, HSD17B6, MTERF3, ACSL1,
AGO4, THOC6, CACNA1C, WDR6, KCNMB4, MRPL4, BAG3, SUSD5, HAPLN2, IMPDH2, CMTM8, SCAP, CHD7, STX18, NCOA2, KRTAP4-5, GRIN2B, AK6, LYNX1, ABHD17A, CDK2AP1, LRRN4CL, SLC12A9, GRIN2A, CCDC62,
SARS2, SAP18, ALCAM, ARL5C, YIPF4, PRRG4, BASP1, FBXO42, SLC12A2, VAMP8, ZIC2, EHD2, ZNF703, KIFAP3, VAT1, CFAP210, DOCK5, INSM2, LSM14B, RHOQ, TEX19, GHRHR, NNT, LRTOMT, SUPT5H,
DUSP3, STX12, DUSP22, RBM48, TLK2, GRIA4, NR2C2, RALGPS2, NR5A2, SNRPB, NDEL1, ESR2, ADCY1, NSG2, GAREM2, DUSP6, RPS16, PARP4, UXS1, ZNF514, DNASE1L1, SYNE2, GPR21, ANKRA2, ANOS1,
MAPKAP1, OPRL1, IL12RB2, NAPG, SHISA7, SUOX, UBE2N, CTTNBP2NL, RAN, CRYL1, MXI1, UBE2D4, GARS1, VPS37B, UROD, SPTBN1, PPP1R9A, TRUB2, DRC8, RPL29, ARHGAP25, GAK, BHLHE40, GPD1L, SUCLA2,
GDF10, TWSG1, MTERF4, PTPN14, CCDC42, IL20RA, RAB43, B4GALT7, ZFYVE28, CMKLR1, E2F4, CCS, FMOD, SMAD4, SLTM, ZFTA, SCRN3, SCGB1D4, TLE4, SPAG1, TRIM72, ADAT2, TMEM198, ELN, SBK3,
GRIK5, SNX19, TMEM105, KREMEN1, DPH3, PLPP7, MMP28, TBC1D31, APP, TMEM154, MYL6B, ZNF148, DNASE2, ZNF385A, CCND2, SLIT3, SMCHD1, PPP2CB, LMLN, KHDC1, NAPB, APCDD1, TRAJ44, LRRC8C, CHCHD10,
NAA30, TATDN2, CROT, USP12, DSN1, DNASE1L2, SAE1, MIA3, INTS7, AP2A1, ZNF423, RARRES1, SMG7, CACNA1G, DMD, TBC1D16, DTL, RND1, SMPDL3B, BRWD3, PRR16, FMN1, CIBAR2, PLPPR3, MAP2K4,
PC, CNTNAP2, SACM1L, LAD1, STEAP2, ZNF765, MYO15B, ENO3, TRIP12, FHOD1, ATP5PD, TRAT1, ADHFE1, ZNF510, SALL4, CORO2A, MTNR1B, SPOPL, ADAMTS4, MAMSTR, CCN6, ZFP36L1, CKAP2, FNDC11, ANKRD13C-DT,
ZDHHC8, DAB2IP, RPL10A, C1S, RBM39, DEMA1, HOXA5, HDAC6, VEZT, H2AC11, NEK10, PET117, ZNF32, ERC1, MBD4, LIMK2, CD59, DTNB, STK25, KRTAP2-4, UPF1, PGD, CLASRP, TBC1D30, VPS4A,
UTP14A, CYP2W1, ATG5, ATP5MJ, DUSP13B, UTP3, SUPT6H, MRPL33, GFRA3, AKAP7, SDK2, BBS12, SLC25A47, NDRG3, MARK3, APIP, NSMAF, CHST15, MCM10, CETN2, CLSTN1, SLC7A6, XRCC2, COMMD9, BARD1,
DNAAF4, PCYT2, ABHD14A-ACY1, RIOK2, MYO18B, NCOR2, MLST8, MC1R, SAMTOR, TPD52, ARL10, ATG9B, ATG10, MROH8, BORCS8, BLOC1S3, STEAP3, MLKL, ZNF782, ARHGAP40, RASD1, FAM187A, EPO, C19orf67, RPP40,
PELI3, CCDC181, ARHGDIB, BMP1, TRAPPC3, RLIG1, MTFP1, TRAJ50, DNAJC28, ZNF232, AHSA1, KCTD8, SMIM10L1, HLTF, CLXN, C9orf72, GEMIN8, SREBF1, ASS1, TMEM161A, GOLGA2, ACP6, FKBP1A, RPS14, C1orf56,
IFI30, ATP1B3, XRN1, MORF4L1, MAF, KIF1B, CLYBL, PCNP, KRTAP12-1, COA1, DHX34, MOB3A, RRP1, ANGPTL2, DLGAP5, TDG, TUT1, GPATCH2L, TEAD3, PLEKHM3, DUS2, GRK1, PVALEF, TMEM45A, KLHL3,
BAMBI, PWWP3A, MTCH1, USP10, ZBTB1, PLXNB2, CIDEC, TRIM37, ORM2, ZNF706, SLC25A17, SRRM5, ACACA, CXCL6, ECM1, BMP2, PXDNL, LENG8, ADAMTS19, LYRM2, PHLDA2, SCLY, CDK10, ATP4B, B3GNT4,
TPSG1, STARD3, C19orf85, GPCPD1, GTF3C4, RAI2, CERKL, EXOC6B, CLDN5, ZNF407, HMCN1, KYAT1, PDCL3, TBC1D19, SLC28A1, DVL3, TSN, CANX, IREB2, SDF2L1, ADAM22, ABHD14B, KIAA1614, NET1, DNAH8,
EPB41L5, ZBTB25, ZNF501, NCAPD2, ZNF614, LTN1, SORT1, OR56B1, PTPRG, ITGB2, HECTD1, CA8, DNM1, UBL4A, IMPACT, PIH1D1, TIPIN, HERC4, INCENP, PYURF, CRYZL1, SEC61B, CEP131, MCF2L, TGM2,
ETAA1, FKTN, MKI67, POU6F1, KDSR, ICE2, HPCAL4, CTIF, EIF2B3, SERINC5, TRAPPC12, DEGS1, ANKMY2, KBTBD7, PFDN1, MAN2A1, FERMT1, STX6, TBC1D2, YWHAB, TMEM87A, ATF7IP, MAPK4, FAM184A, MCOLN3,
ADAT3, TMTC4, EFNA2, CLASP2, MAK16, ZNF276, PAAT, SQOR, TAP2, CKS2, VPS36, ID2, SUGCT, SNAPIN, CTSL, ATP6V1C2, MAP2K7, HMGCLL1, GNAO1, MGST1, WDR17, SPATA12, RAD17, LSS, ABCB9,
ZNF513, ZNF627, STARD10, RRP9, INPP5E, CREB3L4, NFATC1, DNAJB2, GALC, ETFB, LANCL2, RAB7B, KLF2, PPL, BANP, TSPAN7, TOX2, CHAF1A, INTS15, DIRAS2, PTPRN, APOBEC2, SAMD8, CAPRIN1, S100A4,
CCT4, SPAG6, ETFBKMT, ZCCHC7, KLK3, MED31, DDHD2, BPIFB6, IGSF9, PCDH9, KCNJ15, PDZD7, REEP3, TOP1, MYPOP, ZNF611, HPCAL1, PREP, CIT, IGFL2, FAM111B, MDH1B, MTNAP1, TAF9, ATG4A,
PRKCZ, TNFSF12, ZNF575, ZNF45, SRD5A1, SSPN, SPG11, STK35, ZNF93, KLF13, ZNF471, PPIE, CLCN7, MPHOSPH8, RHOT2, WNT10A, KRT7, NELFB, KCNJ4, SPATA22, CBR1, CAAP1, SYTL2, AKT1, C4orf46,
ATP6V0C, NAP1L4, SSMEM1, SP8, FCHSD2, MXRA7, ZDHHC22, NUDCD2, TIMM22, PHF23, EIF4A3, AEN, GTF3C5, ASB1, CNKSR2, TAF13, ANKRD34A, WDR37, MDGA1, CNNM2, MINDY1, HS6ST1, FAM199X, RASSF6, ARMH1,
SSUH2, CD151, GALNTL6, RECQL5, GANAB, PPIL3, CERS4, NPRL2, KCTD12, GATA3, CPSF4, FAM107B, RIMS2, DDOST, DENND4A, TMEM200A, NANOS3, CCDC112, STAMBPL1, USP25, CIAO3, COX11, SPIN1, UBA7, PNPLA1,
PLIN3, CRELD2, POLDIP3, RNF24, PRICKLE2, RAE1, KIAA0825, MTBP, ANKRD18A, ELP6, ZNF774, EPB41L1, C3orf70, ACYP1, PCP4, MYO5B, TIMM17B, EEA1, CELSR3, LRRC37A3, SEPTIN7, MAL, PPFIA3, CNTRL, SPOCK1,
ATP5PO, TFPI2, AK1, MAD2L1, LFNG, BBIP1, MANEAL, ARMC8, CLCN2, PTPRD, DPF3, ZNF649, NPAT, TATDN3, ELOVL3, MBIP, HHIPL1, ZFTRAF1, GADD45G, SLC4A3, ZNF107, HMX3, RGS20, SLC60A1, ZNF536,
ARHGAP21, FBF1, CDC14A, APOD, ATXN3, TINCR, ADGRA2, SCN8A, BTG2, KAT8, ZNF266, C11orf68, ZFR, CCDC25, SOCS7, CNOT8, CHD1, TSTD2, NAA40, TXLNG, LMBR1, SCRIB, LETM2, NHLRC1, FLT3LG,
DBNDD2, TMBIM1, GALNT3, CFAP298-TCP10L, PTPN5, BDKRB1, DLST, CXXC5, CEMIP, FUNDC2, POMT2, RPS4X, CCDC92, DCUN1D3, LAMA2, HEY2, H2AC20, PTGES3, STX16, TSC1, FGFR1OP2, TPRA1, ATRX, ZBTB35, NFAT5,
MEIS3, PTRHD1, TNRC6B, CC2D2A, TMEM256, UNC13B, C9orf78, ERCC6, ZNF34, DGKG, TMBIM4, CYP2U1, PDPK1, C2CD2L, ZFAND2A, ZBTB38, RAB11FIP5, VSIG1, ATG4D, ZNF212, PSEN2, TP53INP2, RCAN2, VSTM2L, SLC39A6,
C2CD2, DCK, MATN2, NETO2, ADGRG3, SOX6, MIX23, PDE3A, MRPL37, MRTFB, ZSCAN30, PRKCD, MTRFR, KANK3, RBM12, GTPBP2, ATP6V1G2-DDX39B, BAHD1, RASAL1, RAVER2, DIO2, SMC5, DALRD3, CETN3, ZNF346,
CALR3, ZNF562, ALG11, ROGDI, NUDT21, BABAM2, HS6ST3, SLC25A32, ADAMTSL5, ZFP41, SLC33A2, ZNF491, SCAF11, CHRNA4, KIAA0930, CPNE5, SLC22A2, RNF114, MSRB3, ACSM5, SLFN12, HGD, RAMP1, KCNJ10, HDAC10,
KCNIP4, PHB1, NDRG2, BPIFB3, KLF14, PABPC4, OSBPL3, PRICKLE3, HMHB1, WAPL, SYNDIG1, FGFR4, TBX2, NECAB2, HDAC9, FASTKD2, PAM16, RMDN1, OTP, DAB2, PPP1R12A, HEY1, CCDC107, SLC39A7, TGIF2,
NUDC, TMEM37, ABHD15, CLPP, SDCCAG8, TBL1XR1, CLDN3, RALY, TANGO6, CCDC149, C1orf174, IKZF4, SHISA5, RPL13A, ZPR1, ELOF1, TMEM184B, TCEAL4, RNF168, SLC39A3, ZNF75D, TMEM39B, SLC1A3, DHX40, RGS14,
IQANK1, AVEN, TMED7, RPL39L, MOSMO, PLCL1, ZNF843, ALPK1, SAXO4, SUV39H1, ZNF763, ZKSCAN8, NCKAP5, CCNT2, ITFG1, ASCC1, STARD13, YTHDF2, DEAF1, RAB1A, SMU1, CTNNBIP1, ITFG2, HSPB1, BUD23,
LOC441493, LZTR1, PIERCE1, SKIDA1, SLC8B1, ARMC5, NDE1, NINJ2, NUDT11, ACAT1, ATRNL1, SYNJ1, ZNF699, PLD1, PHF11, COBL, TWIST2, VPS8, ANKRD13D, DCTN4, GLA, PTPRO, DEPDC7, ALDH4A1, SLC43A1,
RFX5, THADA, PROP1, MC3R, KCTD20, URGCP, TPGS2, NDUFS7, TP53, RAD9A, SLC5A6, DLG1, FATE1, LGALSL, ZNF316, TSPAN12, NPR2, CSPG4, RNASEH1, EIF1, GTF2A2, TLDC2, SSR3, SORCS3, CLTB,
FLRT2, ARHGAP31, TERF2IP, SMARCC1, NFKBIZ, NTMT1, SOS2, IDH3G, CERCAM, FBXW11, FAM81A, BTBD2, KBTBD6, SLC16A7, ZNF488, ASB10, ABL2, LDAF1, ARL2-SNX15, WFIKKN2, NEURL1B, CTNND2, TBX5, ING3, GLDN,
LYPD6B, P3H1, NRDE2, HAPLN1, NR3C1, RRBP1, PUS3, PLEKHN1, DLK2, MSTN, TMEM144, ZBTB41, PROKR1, HIGD1A, GPR37L1, JADE2, CFAP263, MPP2, IL10, SLC6A3, SYNGR2, MVD, PCSK1, TLE3, WIPF3,
TXN, SLC25A27, CSTB, SMC4, KCNJ6, TPH2, CBX1, KPNA2, WDR74, SLC41A1, TMEM116, ABCC8, BBS2, C1orf159, MYOCD, MARCHF1, LPAR5, TRBV27, GTF2B, ARRDC2, IGLV3-21, ALDH18A1, GON7, SPPL2A, NRP2,
ZNF391, EML6, RNF166, DNAJC21, LRRC20, SCAMP3, ATP1B2, NFASC, ING1, SLC51A, MORN5, FAM169A, CDC16, INO80C, RAD21L1, EEF1AKMT3, EHD3, NOC3L, CWF19L1, PAPOLA, SUPT4H1, CD68, STRN3, PSMD4, FOXD3,
HNRNPAB, OSBPL2, MAPK11, SETD1B, TTC21B, HS3ST3B1, DMTF1, ITPKC, SLC43A2, ST3GAL2, ANKRD26, RUSC1, PAFAH1B2, SUN3, TPPP, ZNF283, THNSL2, RAPGEF3, HLA-A, ZNF140, CRMP1, EIF3A, LHFPL4, BNIP2, NUCB1,
COG7, TAF2, LSM7, NDUFA9, WASF2, TMEM88, PER2, CD81, C1QL3, HGSNAT, ADGRE5, CCDC106, RNF41, FAM13B, SWAP70, SART1, RGS9BP, COL24A1, IGF2, CNR1, H2AC1, PHLPP2, SERPINI1, LMBR1L, DPY19L1,
AZI2, C11orf52, C21orf58, TMEM175, ZNF286A, WAS, TBCEL, EEF2, MCM3AP, SEZ6L2, HSCB, PDLIM5, ANTXR1, THYN1, DZIP1, TPI1, DROSHA, SCARA5, GABRA4, GALE, CRIP2, POLR2A, RNF207, NHSL3, CCN5,
ZNF526, NTRK1, CDA, ZNF687, SKA3, FLYWCH1, MVB12B, RGS8, ALDH3B2, DCTN5, NUP107, EXTL1, GRHL3, LAMTOR4, ITGA3, KRAS, CTRB2, NID2, ORC4, NRBP2, NDUFB8, LMF1, RIN2, HRH3, ABHD8,
ERMN, KRT86, KATNAL1, EIF3J, CHST13, CDCA2, PSMD5, JPH2, MRPL13, USP42, CENPS, MRNIP, ZNF385D, GNB3, GRIPAP1, PIGX, ZNF484, GNG4, ZFP62, GPR3, TMEM161B, HLX, EPHA5, ALG6, GRK6,
ABHD12B, IFT56, CLCF1, REPS1, HID1, SH3YL1, MAPK8IP3, SLC40A1, PTRH2, SPNS2, ATP8B4, SLC39A8, WFDC1, PARD6A, D2HGDH, BNIP1, RWDD2A, MOCS1, CYTH1, SPIN4, DNER, LIN54, NF1, RSPO3, CORO7,
WDR7, MAPK8IP1, FLAD1, SH3RF1, PARN, AIRE, GPX4, WBP1, SEPTIN1, USP22, TIMP1, TMTC3, C1RL, NUP62, EME1, RAB42, KRI1, DDX47, PKD1, PAXX, HECTD4, SEPTIN5, CHL1, UHMK1, ZFYVE16,
FOXO3, MAPK15, MBD6, IL15, CDCP1, HMGB3, KIF12, RAB11FIP1, ASTN2, NHLRC2, GPBP1L1, FEZ1, PKD2, NANOS1, UBE3C, NUP37, DPY19L3, SBDS, SLC16A10, LHFPL6, PABPC1, CALHM2, PIGF, RHOD, KLF10,
ZNF781, PLXNC1, HSPA1A, VEGFB, OTUD6B, BCAR3, HEXA, CALM1, RNF25, MYH9, CHURC1-FNTB, AARS2, DRG1, SSC5D, IRX3, ZNF865, ARGLU1, PABPN1L, RTL8B, RBBP7, PIWIL2, DGUOK, DTX1, ZBED8, DNAJB6,
COX5B, ARSA, RRP15, RAPH1, EXOC8, RAET1G, CHMP3, GRB2, GABBR2, ACADL, NOX5, CNMD, MAST4, TNFRSF12A, BSX, NFKB1, GCK, TAMALIN, NCAM1, NUP98, RARS1, NHEJ1, KRT18, TRIB2, MED7,
NMUR1, BTBD6, EYA4, ZNF277, PON1, RHOT1, RBIS, MSL3, XPR1, IL18BP, RABGGTA, MAFG, AMBRA1, DYNC1LI2, TSTD3P, DNAAF10, BMS1, KIF21B, ZNF550, NEDD8-MDP1, OSCAR, DES, FUBP1, STUB1, USP46,
TBL3, SLC47A2, RNF39, ITGA7, LAT2, ZNF608, HSBP1, NMNAT3, VSNL1, ZSWIM4, GIPR, RIT1, MRTFA, OGFOD3, SKIL, OTUD4, ARL6IP6, GHDC, TRIR, LYPD5, PRR11, CAVIN3, C15orf40, RNF217, BLM,
CHAMP1, MED29, DDAH1, KDM4D, ALKBH5, RSPO1, TBCD, LRRC17, FARSB, GAPDH, TSC22D2, ATF1, CCDC93, ABTB3, C1R, GOLGA7B, FBXO7, TMT1A, EIF4EBP2, SNTB2, IL11, ASIC4, CTBP1, HAT1, SPTB,
DGAT1, TM6SF2, FAM171A1, CHSY1, MTF1, LRRN4, BBOF1, TRIM75, ZNF691, SETD4, CPNE1, MYL10, IPO11, CFAP69, RNF43, KLC3, DNMT3B, ZNF189, POLDIP2, PPFIA2, DENND3, LYPD1, SIK3, DZIP3, ABLIM2,
SPRYD7, TMEM178B, ZSCAN9, SEMA3B, ST6GALNAC6, CBX6, C19orf53, EIF2D, ZNF142, DOP1A, SH3RF3, KIF6, PIP4K2A, SNX1, MTG2, FRZB, EIF4ENIF1, SMURF2, ACTN3, ZFAND5, TMEM72, SMYD3, NGRN, NOL4L, FAM149A,
NAA16, RWDD1, IL2RB, UNC5C, NUP133, PDLIM4, SOX12, TMEM150C, RNF185, LUC7L, ACTR8, HMBOX1, NUMB, CALHM6, C7orf25, HOMER1, PKN3, GRAMD1B, C10orf62, NKIRAS2, SV2B, SMC1B, PRXL2A, GASK1B, SF1,
H1-1, PIK3CD, BSG, PPIG, CIB1, CLPS, CRTAP, MUTYH, C5orf63, TMEM106C, XPC, DPY19L4, DICER1, ARSK, MIR1915HG, HGS, GPR148, FBXL6, UBE2L6, AFF3, LDHAL6A, COL11A2, PRKD2, PARP1, GNAS,
RTN3, GPC5, ANKRD44, TRIP13, OXSM, L3HYPDH, C3orf62, CPEB4, ZNF449, DEGS2, GNGT2, ALDH1L1, XPO6, BICC1, ZNF596, FOXJ3, SAMD3, TEX48, SLMAP, PRDM5, VAMP4, LDAH, NBPF15, SETX, DISP3,
FBP1, ALDH16A1, ANKLE2, TTC39A, PCBP4, LMNA, PHGDH, C1QBP, GABPA, MVB12A, PIGP, LPIN2, NRK, RAC1, EFNB1, OARD1, CNTN5, PCSK2, RPRD1B, LRCH3, LGALS1, PHKA1, PRKAR1B, RORB, MCOLN1,
EXOC7, CIRBP, CWC15, PRKG1, TBPL2, DOT1L, RGS4, C1orf167, SFXN4, URGCP-MRPS24, CYBA, TENM4, VKORC1L1, MECR, ZW10, TTC29, BEAN1, ITGB3BP, CBR4, IL6R, AMY2B, WHAMM, IRF2BPL, DCTN2, DIPK1B,
MAP2K5, TMX2, B3GAT3, PER3, SCMH1, ZYG11B, SHPRH, PRPSAP2, XRCC3, MMACHC, CRTC2, BCR, SMIM7, TSPAN4, TRAPPC10, CACNG7, SPMIP4, SLC25A20, SLC25A24, RPRD2, TTBK2, SATB2, KLF7, TMPPE, AREL1,
RALGAPA2, LTO1, SLC36A1, ITPR3, ZNF48, TACR1, MIS18BP1, TCAIM, MYCBPAP, RNF139, ASAH1, FBXO2, VAMP1, LACTB, ALG9, KAZN, PIR, BICRAL, ST6GAL1, ENHO, CAMKMT, TPM4, SRP68, AP4E1, POLG2
